Disease: Rectal polyp
Species: Homo sapiens
Database: DisGeNET, all sources
UMLS: C0034887
Class: Neoplastic Process

Score 0.1 to 0.3 (5):
SMAD4, BMPR1A, ENG, MUTYH, GREM1

Score below 0.1, mostly text-mined (8):
- APC (APC regulator of Wnt signaling pathway)
- CD80 (CD80 molecule)
- CD86 (CD86 molecule)
- CDKN2A (cyclin dependent kinase inhibitor 2A)
- SFRP2 (secreted frizzled related protein 2)
- TGFB1 (transforming growth factor beta 1)
- WIF1 (Wnt inhibitory factor 1)
- H3P10 (H3 histone pseudogene 10)
